# histone H3K9 demethylase activity (GO:0032454)

Organism: Homo sapiens
Source: miEAA, GO Annotations indirect mature

microRNAs (134):
hsa-miR-92b-3p, hsa-miR-513a-3p, hsa-let-7e-5p, hsa-miR-192-5p, hsa-miR-6500-3p, hsa-miR-30e-5p, hsa-miR-1343-5p, hsa-miR-6826-3p, hsa-miR-6084, hsa-miR-8485, hsa-miR-93-5p, hsa-miR-877-3p, hsa-miR-4666a-3p, hsa-miR-4789-5p, hsa-let-7a-3p, hsa-miR-649, hsa-miR-145-3p, hsa-miR-656-3p, hsa-miR-539-5p, hsa-miR-101-3p, hsa-miR-5581-5p, hsa-miR-1272, hsa-miR-3124-3p, hsa-miR-505-5p, hsa-miR-190a-3p,
hsa-miR-3941, hsa-miR-329-3p, hsa-miR-513c-3p, hsa-miR-5187-5p, hsa-miR-331-5p, hsa-miR-519e-5p, hsa-miR-128-3p, hsa-miR-505-3p, hsa-miR-514a-5p, hsa-miR-30b-5p, hsa-miR-6793-3p, hsa-miR-300, hsa-miR-500a-5p, hsa-miR-4762-5p, hsa-miR-432-5p, hsa-miR-106b-3p, hsa-miR-92a-3p, hsa-miR-326, hsa-miR-1277-5p, hsa-miR-603, hsa-miR-590-3p, hsa-miR-5571-5p, hsa-miR-6825-5p, hsa-let-7b-3p, hsa-miR-409-3p,
hsa-miR-6756-3p, hsa-miR-6880-3p, hsa-miR-26b-5p, hsa-miR-5695, hsa-miR-4667-5p, hsa-miR-935, hsa-miR-936, hsa-miR-125b-5p, hsa-miR-8081, hsa-miR-1229-3p, hsa-miR-193b-3p, hsa-miR-718, hsa-miR-23a-3p, hsa-miR-186-5p, hsa-miR-199a-3p, hsa-miR-4297, hsa-miR-34a-5p, hsa-miR-30c-5p, hsa-miR-155-5p, hsa-miR-205-5p, hsa-miR-515-5p, hsa-let-7f-1-3p, hsa-miR-8070, hsa-miR-3662, hsa-miR-5011-5p,
hsa-miR-6845-3p, hsa-miR-670-3p, hsa-miR-637, hsa-miR-6509-5p, hsa-miR-3692-3p, hsa-miR-7155-5p, hsa-miR-8089, hsa-miR-744-5p, hsa-miR-548n, hsa-miR-30d-5p, hsa-miR-627-3p, hsa-miR-130a-5p, hsa-miR-222-5p, hsa-miR-20a-5p, hsa-miR-215-5p, hsa-miR-889-3p, hsa-miR-362-3p, hsa-miR-30a-5p, hsa-miR-548az-5p, hsa-miR-137-3p, hsa-miR-6763-5p, hsa-miR-5007-3p, hsa-miR-548t-5p, hsa-miR-3679-3p, hsa-miR-587,
hsa-let-7b-5p, hsa-miR-3127-3p, hsa-miR-939-5p, hsa-miR-3150a-3p, hsa-miR-17-5p, hsa-miR-2681-5p, hsa-miR-708-5p, hsa-miR-23b-3p, hsa-miR-627-5p, hsa-miR-330-5p, hsa-miR-454-5p, hsa-miR-4680-5p, hsa-miR-3606-3p, hsa-miR-513b-3p, hsa-miR-199b-3p, hsa-miR-335-5p, hsa-miR-1284, hsa-miR-374a-5p, hsa-miR-3614-5p, hsa-miR-4700-5p, hsa-miR-3129-5p, hsa-miR-491-5p, hsa-miR-6875-3p, hsa-miR-4485-5p, hsa-miR-5579-3p,
hsa-miR-3175, hsa-miR-615-3p, hsa-miR-98-3p, hsa-miR-937-5p, hsa-miR-208b-5p, hsa-miR-23c, hsa-miR-208a-5p, hsa-miR-519d-5p, hsa-miR-381-3p
